Organism: Mus musculus
Source: CellMarker 2.0
Tissue: Mesodermal precursor
Condition: normal

Marker genes (6):
- Col1a1 (collagen, type I, alpha 1): experiment (PMID 31422908)
- Eln (elastin): experiment (PMID 31422908)
- Tagln (transgelin): experiment (PMID 31422908)
- Myh10 (myosin, heavy polypeptide 10, non-muscle): experiment (PMID 31422908)
- Acta2 (actin alpha 2, smooth muscle, aorta): experiment (PMID 31422908)
- Myh11 (myosin, heavy polypeptide 11, smooth muscle): experiment (PMID 31422908)

Cell type: Smooth muscle cell, Mesodermal precursor
Cell Ontology: CL:0000192
Papers: Generation of a Purified iPSC-Derived Smooth Muscle-like Population for Cell Sheet Engineering. Stem cell reports 2019 (PMID 31422908)
